Organism: Homo sapiens
Source: Harmonizome dataset Pathway Commons Protein-Protein Interactions
Set type: interacting protein
Association: protein-protein associations from low-throughput or high-throughput protein-protein interaction data
Measurement: association by data aggregation

Genes (318):
PCBP2, AHNAK2, SAMD9L, CENPV, CYP2U1, AIFM2, AHNAK, CDC42EP1, ETV3, MYO1D, MIDEAS, TRAP1, ZZEF1, CFAP91, H3-3A, DACT1, MYC, FOSL2, CDK5RAP2, DNMT3B, EXOSC1, MAP3K7, RPS2, IL1B, EHHADH,
DYNC1LI1, CEP55, GFPT1, ELAVL1, MTRF1, TSN, TUFM, ZC3H7B, BAHCC1, FAF2, HSD17B4, FOXC2, WDFY3, HADHB, CPSF2, FRMD6, SLC25A10, MAP7D1, MYO18A, ACACB, OPHN1, DDX51, BRWD1, SERPINH1, FRMPD4,
CDC26, HIRA, H2AC4, CLEC11A, PLOD2, ATP6V1D, NAIP, NPTX2, MCF2L2, HNRNPC, LGALS1, H2AZ1, NRDC, DNAH8, TMEM131L, RALGAPA1, BICRA, KARS1, POLG, KANK2, CYBA, WIPF1, SEC11C, CCM2L, SMTN,
TMPRSS11A, ITGAL, PSMA3, GPR158, SUCLG1, DENND6B, SH3RF1, MAGI1, SNRPF, AJAP1, PTBP1, MAST4, TEX2, SQOR, PLA2G4A, QPCTL, ACTC1, GABRR1, SMYD4, SMC6, EPC1, ARG1, DPM1, TXN, POLR3A,
BRD10, SHANK2, LGALS7B, TDG, RPS27L, CKAP4, ABCA1, TNS2, SHE, CSF1, SDHA, ADNP, XKRX, TUBB3, YAF2, RPP30, LOX, CHAF1B, CTBP1, MCTP2, PRR11, MRGBP, ZNF586, TPP1, SUCLG2,
TUBA4A, KALRN, HSPB1, PPIP5K2, LIMS1, LUZP1, ATP5F1C, AP4B1, FZR1, PDHA2, CTR9, PHF6, C4A, CAVIN3, DYNLRB1, TRABD2A, KLF10, BPTF, TNFRSF18, IL16, DIRAS2, ATM, HOXA10, SGO2, PPA2,
MAGEB10, ABRA, SETX, CNTN5, MATN4, XYLT1, EP400, GEMIN5, POP4, ZBTB40, ANLN, RIMS2, PALD1, ALPK3, ZNF106, MCM4, CNOT11, DENND3, TENM2, MRTFA, RBM10, TRPM1, MAP3K5, JUN, NUP98,
ELFN1, PREX2, PGD, ZC3H18, RPS16, RUNX2, ARID4B, AGPAT1, RBFA, SNX19, POMGNT1, FZD10, TRRAP, DUSP15, IGF2BP2, TNR, OBSCN, MIB1, MUC5AC, CLSTN1, ZNF354B, RRP1B, UBA52, KIF12, FERMT3,
PML, PITX2, CBFB, LBX2, NCOR1, CALD1, PPP2R3B, TAF2, GSK3B, MED12L, TBL2, PKM, RAD50, CACNA1G, HOXB5, PADI2, PRKAR1B, ETV6, USP10, PAK1, DDX24, TNPO1, RAB11FIP5, ADAMTS20, RBFOX2,
ZNF541, RAG1, NCOR2, MFHAS1, FBXL17, PRG4, ERP44, KIF20B, DNMT3A, NPC1L1, NFIL3, SYNE1, CFL1, CEP170, SACS, AGK, HCFC2, LRP1B, SIPA1L3, FANCM, H1-1, UBC, NPR1, CDV3, CALCOCO2,
LCN12, UBA1, MUC3A, PSMD2, FASTKD1, FN1, KIAA0319, SPATA31H1, DHX58, DIP2B, OTUD4, RUNX1, ZNF703, CNOT4, DDX47, ABCB1, MAP3K1, USP48, KCNG3, PLEKHH1, CSMD2, H2BC14, INSM1, BUB1, PRRC2A,
UBTF, ARFGAP1, DNAJB12, SBNO2, RPS21, ZFHX3, KMT2A, IMMT, USP36, TPH1, FLNA, HK1, CROCC, PFDN2, PDLIM4, MAX, ZNF740, MAP1A, ACACA, RBM39, TUBB6, SNRPD2, PSMC1, TRAK1, FAM117B,
NOMO2, UQCRFS1, ERBIN, GTF3C4, MRPL14, PDS5B, SMARCA5, ARID5B, PHF20, RRM1, RPRD2, ABCA9, RFX7, ATP5PO, NAV3, ST6GALNAC6, SDF4, RPL26L1

Set: ZBTB18
zinc finger and BTB domain containing 18. This gene encodes a C2H2-type zinc finger protein which acts a transcriptional repressor of genes involved in neuronal development. The encoded protein recognizes a specific sequence motif and recruits components of chromatin to target genes. Alternative splicing results in multiple transcript variants. [provided by RefSeq, May 2013] (NCBI Entrez Gene Database, 10472)
Link: http://www.ncbi.nlm.nih.gov/gene/10472
